microRNA set: GO0048016 inositol phosphate mediated signaling
Species: Homo sapiens
Database: miEAA, miRWalk GO mature

microRNAs (13):
- hsa-miR-1-3p
- hsa-miR-124-3p
- hsa-miR-128-3p
- hsa-miR-155-5p
- hsa-miR-192-5p
- hsa-miR-199a-5p
- hsa-miR-215-5p
- hsa-miR-26b-5p
- hsa-miR-32-5p
- hsa-miR-320a-3p
- hsa-miR-335-5p
- hsa-miR-340-5p
- hsa-miR-424-5p
